Curated Gene Ontology annotations of one organism
Evidence codes: ISS sequence or structural similarity

cytoplasm (cellular component, GO:0005737)
- MET7 (Folylpolyglutamate synthase): located in, ISS
- TDA2 (Topoisomerase I damage affected protein 2): located in, ISS

endoplasmic reticulum membrane (cellular component, GO:0005789)
- SEC11 (Signal peptidase complex catalytic subunit SEC11): located in, ISS

mitochondrial inner membrane (cellular component, GO:0005743)
- MET7: located in, ISS

mitochondrial matrix (cellular component, GO:0005759)
- MET7: located in, ISS

signal peptidase activity (molecular function, GO:0009003)
- SEC11: enables, ISS

tetrahydrofolylpolyglutamate synthase activity (molecular function, GO:0004326)
- MET7: enables, ISS

Organism: Saccharomyces cerevisiae AWRI796
